ventral spinal cord interneuron specification
Danio rerio, ZFIN single-gene phenotypes, by affected structure or process

The process in which a cell becomes capable of differentiating autonomously into a ventral spinal cord interneuron in an environment that is neutral with respect to the developmental pathway.

Identifier: GO:0021521
Parent terms: is a neuron fate specification; is a cell fate specification involved in pattern specification; part of ventral spinal cord interneuron fate commitment
Aspect: biological process

Genes whose perturbation gives this phenotype (4):
- mib1 (MIB E3 ubiquitin protein ligase 1): (disrupted) mib1<ta52b/ta52b> ZDB-PUB-061020-47
- evx1 (even-skipped homeobox 1): (decreased process quality) evx1<i232/i232> ZDB-PUB-160222-2
- prdm12b (PR domain containing 12b): (decreased process quality) WT + MO1-prdm12b ZDB-PUB-140513-348; (decreased process quality) WT + MO2-prdm12b ZDB-PUB-140513-348
- evx2 (even-skipped homeobox 2): (decreased process quality) evx2<sa140/sa140> ZDB-PUB-160222-2
